Cell type: T cell, Undefined
Species: Homo sapiens
Database: CellMarker 2.0
Cell Ontology: CL:0000084
Papers: Histopathological and immunohistochemical studies of polymorphic reticulosis. Yonsei medical journal 1990 (PMID 2281681) | Dipeptidyl peptidase IV as a new surface marker for a subpopulation of human T-lymphocytes. Cellular immunology 1984 (PMID 6386188) | [M3 variant leukemia: clinical and diagnostic features]. Revista da Associacao Medica Brasileira (1992) 1993 (PMID 8162087) | Clinical, surgical, and histopathologic outcomes following failed medical abortion. International journal of gynaecology and obstetrics: the official organ of the 2012 (PMID 22484020) | Cell surface profiling using high-throughput flow cytometry: a platform for biomarker discovery and analysis of cellular heterogeneity. PloS one 2014 (PMID 25170899) | A cellular census of human lungs identifies novel cell states in health and in asthma. Nature medicine 2019 (PMID 31209336) | Biological process activity transformation of single cell gene expression for cross-species alignment. Nature communications 2019 (PMID 31653878) | Immune cell constitution in the tumor microenvironment predicts the outcome in diffuse large B-cell lymphoma. Haematologica 2020 (PMID 32079690)
Tissue: Undefined
Condition: normal

Marker genes (103):
- ANPEP (alanyl aminopeptidase, membrane): reported as CD13; company (PMID )
- CCR10 (C-C motif chemokine receptor 10): company (PMID )
- CCR2 (C-C motif chemokine receptor 2): reported as CD192; company (PMID )
- CCR3 (C-C motif chemokine receptor 3): reported as CD193; company (PMID )
- CCR4 (C-C motif chemokine receptor 4): reported as CD194; company (PMID )
- CCR5 (C-C motif chemokine receptor 5): reported as CD195; company (PMID )
- CCR6 (C-C motif chemokine receptor 6): reported as CD196; company (PMID )
- CD160 (CD160 molecule): company (PMID )
- CD165: company (PMID )
- CD198: company (PMID )
- CD1A (CD1a molecule): company (PMID )
- CD1C (CD1c molecule): company (PMID )
- CD1D (CD1d molecule): company (PMID )
- CD2 (CD2 molecule): company (PMID ); experiment (PMID 32079690, 8162087); review (PMID 32974937)
- CD200 (CD200 molecule): company (PMID )
- CD200R1 (CD200 receptor 1): reported as CD200R; company (PMID )
- CD244 (CD244 molecule): company (PMID )
- CD27 (CD27 molecule): company (PMID )
- CD28 (CD28 molecule): experiment (PMID 32079690)
- CD3: company (PMID ); experiment (PMID 22484020, 33221324, 33262136)
- CD34 (CD34 molecule): company (PMID )
- CD38 (CD38 molecule): company (PMID )
- CD3D (CD3 delta subunit of T-cell receptor complex): experiment (PMID 31209336, 32079690, 33068522)
- CD3E (CD3 epsilon subunit of T-cell receptor complex): experiment (PMID 32079690, 32103181)
- CD3G (CD3 gamma subunit of T-cell receptor complex): experiment (PMID 32079690, 34465366, 34618691)
- CD4 (CD4 molecule): company (PMID )
- CD45RA: company (PMID )
- CD45RO: company (PMID )
- CD48 (CD48 molecule): company (PMID )
- CD4D: experiment (PMID 34618691)
- CD5 (CD5 molecule): company (PMID )
- CD5E: experiment (PMID 34618691)
- CD68 (CD68 molecule): company (PMID )
- CD69 (CD69 molecule): company (PMID )
- CD7 (CD7 molecule): company (PMID ); experiment (PMID 8162087)
- CD79A (CD79a molecule): company (PMID )
- CD80 (CD80 molecule): company (PMID )
- CD81 (CD81 molecule): company (PMID )
- CD83 (CD83 molecule): company (PMID )
- CD84 (CD84 molecule): company (PMID )
- CD86 (CD86 molecule): company (PMID )
- CD8A (CD8 subunit alpha): reported as CD8; company (PMID ); experiment (PMID 32079690)
- CD8B (CD8 subunit beta): experiment (PMID 32079690)
- CD9 (CD9 molecule): company (PMID )
- CTLA4 (cytotoxic T-lymphocyte associated protein 4): reported as CD152; company (PMID ); experiment (PMID 35314812)
- CX3CR1 (C-X3-C motif chemokine receptor 1): review (PMID 34716418)
- CXCR3 (C-X-C motif chemokine receptor 3): reported as CD183; company (PMID )
- CXCR5 (C-X-C motif chemokine receptor 5): reported as CD185; company (PMID )
- Dipeptidyl peptidase 4: experiment (PMID 6386188)
- ENTPD1 (ectonucleoside triphosphate diphosphohydrolase 1): reported as CD39; company (PMID )
- FASLG (Fas ligand): reported as CD178; company (PMID )
- FCER2 (Fc epsilon receptor II): reported as CD23; company (PMID )
- FCGR3A (Fc gamma receptor IIIa): reported as CD16; company (PMID )
- FLT3 (fms related receptor tyrosine kinase 3): company (PMID )
- FOXP3 (forkhead box P3): experiment (PMID 35314812)
- Granzyme A: company (PMID )
- Granzyme B: company (PMID )
- ICOS (inducible T cell costimulator): reported as CD278; company (PMID )
- IL-13alpha1: company (PMID )
- IL-21R: company (PMID )
- IL12RB1 (interleukin 12 receptor subunit beta 1): reported as CD212; company (PMID )
- IL17RA (interleukin 17 receptor A): reported as CD217; company (PMID )
- IL18R1 (interleukin 18 receptor 1): reported as CD218a; company (PMID )
- IL2RA (interleukin 2 receptor subunit alpha): reported as CD25; company (PMID )
- IL2RB (interleukin 2 receptor subunit beta): reported as CD122; company (PMID )
- IL6R (interleukin 6 receptor): reported as CD126; company (PMID )
- IL6ST (interleukin 6 cytokine family signal transducer): reported as CD130; company (PMID )
- IL7R (interleukin 7 receptor): reported as CD127; company (PMID ); experiment (PMID 33068522, 33408405)
- IL9 (interleukin 9): reported as IL-9; company (PMID )
- ITGA4 (integrin subunit alpha 4): company (PMID )
- ITGAE (integrin subunit alpha E): reported as CD103; company (PMID )
- ITGAM (integrin subunit alpha M): company (PMID )
- ITGAX (integrin subunit alpha X): company (PMID )
- KLRB1 (killer cell lectin like receptor B1): reported as CD161; company (PMID )
- KLRC1 (killer cell lectin like receptor C1): company (PMID )
- KLRD1 (killer cell lectin like receptor D1): reported as CD94; company (PMID )
- KLRG1 (killer cell lectin like receptor G1): company (PMID )
- KLRK1 (killer cell lectin like receptor K1): reported as CD314; company (PMID )
- LY9 (lymphocyte antigen 9): reported as CD229; company (PMID )
- MHC class II: company (PMID )
- MME (membrane metalloendopeptidase): reported as CD10; company (PMID )
- MS4A1 (membrane spanning 4-domains A1): reported as CD20; experiment (PMID 31653878)
- MT1A (metallothionein 1A): reported as MT1; experiment (PMID 2281681)
- NCAM1 (neural cell adhesion molecule 1): reported as CD56; company (PMID )
- NRP1 (neuropilin 1): reported as CD304; company (PMID )
- NT5E (5'-nucleotidase ecto): reported as CD73; company (PMID )
- PDCD1 (programmed cell death 1): reported as CD279; company (PMID )
- PDGFRA (platelet derived growth factor receptor alpha): company (PMID )
- PDGFRB (platelet derived growth factor receptor beta): company (PMID )
- PECAM1 (platelet and endothelial cell adhesion molecule 1): reported as CD31; company (PMID )
- PTGDR2 (prostaglandin D2 receptor 2): reported as CD294; company (PMID )
- PTPRC (protein tyrosine phosphatase receptor type C): reported as CD45; company (PMID ); experiment (PMID 31209336)
- RAG: company (PMID )
- ROR gamma T: company (PMID )
- SELL (selectin L): reported as CD62L; company (PMID )
- SELP (selectin P): reported as CD62; company (PMID )
- SLAMF1 (signaling lymphocytic activation molecule family member 1): reported as CD150; experiment (PMID 25170899)
- SPN (sialophorin): reported as CD43; company (PMID )
- ST2 (suppression of tumorigenicity 2): company (PMID )
- TCR alpha/beta: company (PMID )
- TCR gamma/delta: company (PMID )
- UCHL: experiment (PMID 2281681)
- ZAP70 (zeta chain of T cell receptor associated protein kinase 70): company (PMID )
